# RGS3

Organism: Homo sapiens
Source: Harmonizome dataset Pathway Commons Protein-Protein Interactions
Set type: interacting protein
Association: protein-protein associations from low-throughput or high-throughput protein-protein interaction data
Measurement: association by data aggregation

regulator of G-protein signaling 3. This gene encodes a member of the regulator of G-protein signaling (RGS) family. This protein is a GTPase-activating protein that inhibits G-protein-mediated signal transduction. Alternative splicing and the use of alternative promoters results in multiple transcript variants encoding different isoforms. Long isoforms are largely cytosolic and plasma membrane-associated with a function in Wnt signaling and in the epithelial mesenchymal transition, while shorter N-terminally-truncated isoforms can be nuclear. [provided by RefSeq, Jan 2013] (NCBI Entrez Gene Database, 5998)

Genes (197):
TCOF1, USP24, XRCC5, ISG15, P4HB, GRIN2A, CNKSR2, DNAH3, ARRB1, HNRNPK, KTN1, GNAI2, TPM4, DKC1, ROCK1, H3-3A, DHRS2, ACACA, AP3D1, HSPA7, GSN, EFNB1, H1-2, H1-10, YBX1,
HSP90AA1, RPL6, DGKG, GTPBP1, MYH9, GNAO1, HNRNPA1, POLR1C, ARHGAP32, SPTAN1, BCLAF1, GNAQ, UBC, POLR1G, PPM1A, MAVS, PIK3C2A, BACH2, PRKN, PKM, ATP5F1A, ANXA2, ACD, PLA1A, NPM1,
FLNA, DPY30, ATR, CLTC, RAB11FIP5, H2AX, SCYL2, GLS2, S100A9, NOP10, POTEKP, MPRIP, PPIA, YWHAH, NOLC1, CPA1, ACTB, IRF5, RPL22, PPM1G, ESR1, DGKZ, LRP1B, PRMT5, ARPC5,
RANBP9, SDC3, THRAP3, H2AC21, SNRPD1, CALM1, EIF4B, UBA52, IGF2BP2, EIF3I, CLTA, CSN2, HNRNPA3, DMD, ARR3, TUBB, HNRNPH1, MAPK12, H2AC13, UBB, RPS17, GNA11, PFKFB3, POLR1A, TTN,
RPL3, YWHAZ, TMOD3, GNAI3, KIF3A, KIF26A, G3BP1, YES1, KCTD3, YWHAE, WDR77, ACTA1, POLR1E, GTPBP2, GPS1, HSPA5, INA, H4C6, CFL1, GNA15, TUBB2A, TUBA4A, MYO1C, EEF1A2, ATP5F1B,
NUCLEOLIN, STK38L, APLP1, CALD1, POLR2E, RBM10, PIK3R2, RPS2, MYH1, HSPA9, MAP3K1, ZYX, DGKE, GRB2, STXBP5, HIPK3, CTTN, LIMA1, EFNB2, HNRNPM, H2BC17, GNAI1, YWHAQ, ALYREF, STK38,
CNGA3, MYL12B, SMAD1, HIVEP1, ZRANB2, HSPA8, YWHAB, YWHAG, PTCH2, GORASP2, RPS8, SUMO2, CEP152, SCN5A, PPM1B, HSPA1B, MAP1B, DNM1, TMPO, KIF2C, VIM, SMAD3, TUBA1C, HDLBP, RPS3A,
CPNE8, TUBA3C, DGKH, MYL6, SPIN1, CKAP4, NDUFS1, SRRM2, RAB1A, ARRB2, FASN, SF3B2, LRP4, PAX6, HNRNPU, SAG, ACTBL2, RPL7A, APP, HES4, GNA14, SMAD2

Link: http://www.ncbi.nlm.nih.gov/gene/5998
